Organism: Homo sapiens
Source: Enrichr library Jensen TISSUES
Set type: genes or proteins expressed in a tissue or cell type
Resource: http://tissues.jensenlab.org/

Genes (13):
CCDC28A, DUSP14, FAXDC2, GLIS2, GNAZ, HSA-MIR-99A-5P, MOK, MRTFA, MRTFB, RBM15, SETD2, SLC35D4, ZNF587B

Set: Megakaryoblast
